Gene set: Hepatitis C virus subtype 4g full_polyprotein 1..3007
Species: Homo sapiens
Database: Enrichr library Virus-Host PPI P-HIPSTer 2020
Set type: human proteins that interact, or are predicted to interact, with a virus or viral protein
Resource: http://phipster.org/

Genes (58):
APP, ATM, BAG3, BRCA1, CD8A, CHRNA10, CSNK2A1, CTLA4, CTNNB1, CUL1, DDX3X, DHX9, DIAPH1, ELAVL1, EP300, ESR1, EVL, EZR, FASLG, FN1, GRB2, GSK3B, H2BC21, H4C1, HSP90AA1,
HSPA4, IGSF9, ITGA4, MDM2, NPM1, PAICS, PHKG2, PXN, RAD23B, RB1, RBL1, RBL2, SFN, SPTBN1, SRC, SRPK2, STAT1, STAT3, SUMO2, TERF1, TERF2, TP53, TRGV3, VARS1, VCAM1,
VCP, VHL, YWHAB, YWHAE, YWHAG, YWHAH, YWHAQ, YWHAZ
